Disease: Prostatic Hypertrophy
Species: Homo sapiens
Database: DisGeNET, curated associations
UMLS: C1739363
Class: Disease or Syndrome

Associated genes (4):
- KLK3 (kallikrein related peptidase 3): score 0.31; CTD; 1 papers
- FGF7 (fibroblast growth factor 7): score 0.30; CTD; 1 papers
- PRL (prolactin): score 0.30; CTD; 1 papers
- SRD5A2 (steroid 5 alpha-reductase 2): score 0.30; CTD; 1 papers
